Transcription factor: ZNF148 (zinc finger protein 148)
Species: Homo sapiens
Database: ChEA3 tissue library, prostate
Content: genes co-expressed with the factor in samples of this tissue

Co-expressed genes (300):
UBXN2B, SMAD5, PGGT1B, ZNF254, PANK3, CFAP97, RAPGEF6, TBL1XR1, ZNF260, ATP11B, ZNF107, BLTP3B, RLIM, DCP2, APPL1, MTX3, ACAP2, MIER3, LIN7C, THAP5, ZNF510, SP3, REST, ZNF678, CEP70,
MATR3, NUFIP2, UBE3A, DNAJB14, USP37, FNIP1, ZNF800, DCUN1D1, ZFYVE16, ARL5A, UBXN7, SLAIN2, ARB2A, SNX4, TMEM168, MFN1, ZNF138, RB1CC1, PIK3C2A, AP1AR, YTHDC2, GTPBP10, FRS2, ZNF518B, SLC30A9,
LARP4, CHIC1, ZNF654, ZNF92, ELMOD2, SETD7, AKAP11, PURB, ZDHHC21, TRPM7, CUL5, ICE2, MKLN1, ZBTB41, RABEP1, FYTTD1, CAPN7, AGGF1, LNPEP, CTDSPL2, TOP2B, NDUFS1, FKTN, JMY, ZNF100,
TRAPPC11, RBAK, KLHL28, NEK4, XRN1, DTWD2, CCNT1, PRKAA1, TRIM23, XIAP, DDX6, ZNF41, ZNF253, MOB1B, SMCHD1, ALG10B, ZSCAN23, ZNF93, BPNT2, ZNF451, SLC25A40, POLK, DNAJC13, SNX13, ETNK1,
ZNF24, TMEM170B, ARID2, G3BP2, SCAF11, LMBRD2, ZBTB33, ZNF680, RCHY1, METTL14, LATS1, ZNF181, FBXL4, GPBP1, CCSAP, CSNK1G3, EIF4B, LIN54, OSBPL8, DENND4C, FAM185A, TTC21B, SECISBP2L, LARP1B, TMED7,
ZDHHC20, PRR14L, TMEM33, BRWD1, CEP97, SELENOI, SEC24A, NFXL1, GCFC2, KIAA1143, NSUN3, DNAJC3, ZNF28, KLHL9, SP4, ZNF708, FBXL3, ZNF480, BAG4, TBCEL, TMEM87B, SCARB2, RAB8B, IREB2, RC3H2,
FBXO3, CCDC186, RMND5A, USO1, ZNF736, FZD3, SMC5, DCAF17, UBA5, PYGO1, MDM2, CDK14, ARMC8, LYSMD3, ZDHHC23, AVL9, RANBP2, ZNF43, ARFGEF1, PPP3CA, USP46, APC, NDUFA5, RBM12B, GXYLT1,
TNKS, DPP8, PHF3, HCFC2, RHOT1, LCORL, USF3, PCM1, LRBA, CRNKL1, ZFP62, HELZ, EHF, ADAM10, VCPIP1, KLHL23, SLC35F5, PTPN4, PDS5B, ZNF252P, ZNF782, UBE4A, MSL2, USP15, MOB4,
IFT88, TBK1, HBS1L, SPCS3, AFF4, MAP3K2, CHM, PUS7L, TMED8, UBR3, WASHC4, KLHL11, ZNF146, RO60, MARCHF6, GSK3B, PRRC1, RBM41, SAR1B, AQR, JADE3, PTAR1, RBM12, CLPX, USP45,
CBLL1, RAD17, ZBTB44, SLC25A46, ERI2, FAM199X, ZNF780B, RP11-255H23.2, GFPT1, SMU1, SPAST, MRPL42, CEP63, ATP7A, SSR1, TMEM135, ZHX1, RRM2B, NLGN1, SENP7, XPA, EPM2AIP1, KPNA1, KIF21A, TLK1,
USP47, PCMTD1, CEP57L1, LRRC58, RSBN1L, USP9X, DDX3X, UBR5, RABL3, AHCTF1, ARFIP1, ZNF717, NUP50, BRAF, DHX36, SUV39H2, GOLGB1, STAG1, WDR5B, AMD1, DHX29, ZNF507, ATR, ZBTB24, RBM27,
ZNF81, ZBTB11, CDC40, ANKEF1, ZNF770, ZNF714, UTP14C, MBTD1, ATRX, GNPDA2, ZNF721, FXR1, MTREX, NR1D2, ZMYND11, SNAPC3, SBNO1, FAM114A2, UFM1, PPM1A, SPTY2D1, SLX4IP, MIB1, ATE1, ERCC6L2
